Set: Seborrheic Dermatitis
Species: Homo sapiens
Database: Enrichr library GeDiPNet 2023
Set type: genes associated with a disease
Resource: http://gedipnet.bicnirrh.res.in/

Genes (27):
- ARVCF (ARVCF delta catenin family member)
- BTD (biotinidase)
- C5 (complement C5)
- CARMIL2 (capping protein regulator and myosin 1 linker 2)
- CIB1 (calcium and integrin binding 1)
- COMT (catechol-O-methyltransferase)
- ELAPOR2 (endosome-lysosome associated apoptosis and autophagy regulator family member 2)
- GP1BB (glycoprotein Ib platelet subunit beta)
- GRM3 (glutamate metabotropic receptor 3)
- HIRA (histone cell cycle regulator)
- HPGD (15-hydroxyprostaglandin dehydrogenase)
- IL7 (interleukin 7)
- JMJD1C (jumonji domain containing 1C)
- MAST4 (microtubule associated serine/threonine kinase family member 4)
- MCCC2 (methylcrotonyl-CoA carboxylase subunit 2)
- PIK3CA (phosphatidylinositol-4,5-bisphosphate 3-kinase catalytic subunit alpha)
- RBM8A (RNA binding motif protein 8A)
- RREB1 (ras responsive element binding protein 1)
- SEC24C (SEC24 homolog C, COPII component)
- SLCO2A1 (solute carrier organic anion transporter family member 2A1)
- TBX1 (T-box transcription factor 1)
- TMC6 (transmembrane channel like 6)
- TMC8 (transmembrane channel like 8)
- TRAF3IP2 (TRAF3 interacting protein 2)
- UFD1 (ubiquitin recognition factor in ER associated degradation 1)
- XPA (XPA, DNA damage recognition and repair factor)
- ZNF750 (zinc finger protein 750)
